# embryonic blood vessel endothelial progenitor cell

Organism: Danio rerio
Source: ZFIN single-gene phenotypes, by affected structure or process
Aspect: zebrafish anatomy

An endothelial progenitor cell that participates in angiogenesis during development.

Genes whose perturbation gives this phenotype (3):
- etsrp (ETS1-related protein): (decreased amount) WT + MO2-etsrp ZDB-PUB-190407-5
- clec14a (C-type lectin domain containing 14A): (decreased amount) clec14a<ci15/ci15> ZDB-PUB-190407-5
- pbx4 (pre-B-cell leukemia transcription factor 4): (mislocalised) pbx4<b557/b557>; fb9Tg ZDB-PUB-200226-3

Identifier: ZFA:0005773
Parent terms: is a mesodermal cell
